Organism: Mus musculus
Source: miEAA, NPInter mature

microRNAs (10):
- mmu-miR-6342
- mmu-miR-378a-3p
- mmu-miR-15a-5p
- mmu-miR-16-5p
- mmu-miR-107-3p
- mmu-miR-195a-5p
- mmu-miR-322-5p
- mmu-miR-6419
- mmu-miR-151-3p
- mmu-miR-103-3p

microRNA set: NONMMUG044266
